# PMC6308911-mmc1.xlsx-ChEA IR IGH NGH-Unnamed 22 INSR

Organism: Homo sapiens
Source: Enrichr library Rummagene kinases
Set type: gene sets mined from supplementary tables of open-access papers
Resource: https://rummagene.com/

Genes (78):
MX2, CYP7B1, RGS20, GPRC5C, KAZALD1, POSTN, SPOCD1, GPM6B, TCF4, ANO4, ANK3, IL17RE, TPM2, EPHX2, AGFG2, GSN, F3, TERF1, TAFA2, APOB, HOPX, ADAM33, EPHB3, DUSP1, IGSF10,
OLFM2, SRGN, PDE3A, LARP6, CD38, FMO1, GABRA5, SCRN2, ITGA3, N4BP2, TTC14, SERPINB9, GABRE, PCDH9, RNPEP, TMEM119, PFKL, SFRP4, SLC35A3, MBNL2, ENC1, PLXDC2, B4GALT6, RUNX1T1, SFRP2,
TMED7-TICAM2, SDK1, SLC16A12, RC3H1, TBC1D1, IGF1, MX1, ENPP4, KCNAB1, CRISPLD2, ZRANB2, IGF2BP3, FZD3, ACVR2A, NCKAP5, HNRNPA3, LRRC4C, PSPH, ZNF423, SMPDL3A, MET, TMED7, ENPP5, GADD45A, DUSP2,
HNRNPA2B1, AVPR1A, MAF

Study: PMC6308911
